GO term: signal recognition particle receptor complex
Species: Arabidopsis thaliana
Database: Gene Ontology annotations
Description: A transmembrane heterodimeric protein located in the membrane of the rough endoplasmic reticulum. Both subunits contain GTPase domains with which signal recognition particle interacts. In the presence of GTP and SRP receptor, SRP is released from the ribosome-nascent chain complex.
Identifier: GO:0005785
Synonyms: SR complex
Parent terms: is a membrane protein complex; is a endoplasmic reticulum protein-containing complex; part of rough endoplasmic reticulum membrane
Aspect: cellular component
Evidence codes: IBA biological aspect of ancestor; IEA electronic annotation

Genes annotated directly (3):
- AT4G30600 (signal recognition particle receptor alpha subunit family protein): part of, IEA
- AT2G18770 (P-loop containing nucleoside triphosphate hydrolases superfamily protein): part of, IBA
- AT5G05670 (signal recognition particle binding protein): part of, IBA
